# burkitt

Organism: Homo sapiens
Source: Harmonizome dataset GeneRIF Biological Term Annotations
Set type: biological term
Association: gene-biological term associations from literature-supported statements describing functions of genes
Measurement: association by literature curation

Genes (49):
- BAK1 (BCL2 antagonist/killer 1)
- BAX (BCL2 associated X, apoptosis regulator)
- BBC3 (BCL2 binding component 3)
- BCL6 (BCL6 transcription repressor)
- BCL7B (BAF chromatin remodeling complex subunit BCL7B)
- BIRC5 (baculoviral IAP repeat containing 5)
- BIRC7 (baculoviral IAP repeat containing 7)
- CD19 (CD19 molecule)
- CD40 (CD40 molecule)
- CD40LG (CD40 ligand)
- CD44 (CD44 molecule (IN blood group))
- CDKN1A (cyclin dependent kinase inhibitor 1A)
- CDKN2A (cyclin dependent kinase inhibitor 2A)
- E2F4 (E2F transcription factor 4)
- EBI3 (Epstein-Barr virus induced 3)
- GLI1 (GLI family zinc finger 1)
- HLA-A (major histocompatibility complex, class I, A)
- HLA-B (major histocompatibility complex, class I, B)
- ID3 (inhibitor of DNA binding 3)
- IFNAR2 (interferon alpha and beta receptor subunit 2)
- IL10 (interleukin 10)
- IL6 (interleukin 6)
- IRF4 (interferon regulatory factor 4)
- KLF4 (KLF transcription factor 4)
- LDHA (lactate dehydrogenase A)
- MCL1 (MCL1 apoptosis regulator, BCL2 family member)
- MIR143 (microRNA 143)
- MIR145 (microRNA 145)
- MIR150 (microRNA 150)
- MIR155 (microRNA 155)
- MIR155HG (MIR155 host gene)
- MS4A1 (membrane spanning 4-domains A1)
- MYC (MYC proto-oncogene, bHLH transcription factor)
- NEWENTRY
- NFKB1 (nuclear factor kappa B subunit 1)
- NFKBIA (NFKB inhibitor alpha)
- PIK3CA (phosphatidylinositol-4,5-bisphosphate 3-kinase catalytic subunit alpha)
- PLIN2 (perilipin 2)
- RBL2 (RB transcriptional corepressor like 2)
- SIRT1 (sirtuin 1)
- STAT3 (signal transducer and activator of transcription 3)
- TCL1A (TCL1 family AKT coactivator A)
- THBS1 (thrombospondin 1)
- TNF (tumor necrosis factor)
- TNFSF13 (TNF superfamily member 13)
- TNFSF13B (TNF superfamily member 13b)
- TP53 (tumor protein p53)
- UBE3A (ubiquitin protein ligase E3A)
- USP18 (ubiquitin specific peptidase 18)
